Transcription factor: NFYA (nuclear transcription factor Y subunit alpha)
Species: Homo sapiens
Database: ChEA3 tissue library, ovary
Content: genes co-expressed with the factor in samples of this tissue

Co-expressed genes (300):
HDX, RP11-570P14.1, TRBV5-1, RP11-136I14.3, CYCSP24, RP11-424E7.6, RP3-343K2.4, APOOP3, ZFY, RP11-248J23.5, GS1-531I17.2, SPANXN5, OR52U1P, RP11-272L13.4, PABPC1P9, MFAP1P1, TMED10P2, ZSWIM5P3, YME1L1P1, MTCO2P21, MSMP, RP11-451F14.1, RP11-3M1.3, ATXN7L2, RP11-108N13.1,
DUSP21, RAET1K, MTCYBP32, AC003989.4, RP11-188I24.1, LILRP2, RAB28P5, MRPS35P3, RP11-453E17.4, PPM1J, MIPEPP3, ST13P5, PSMA2P1, MARK3P3, AC013268.3, RP11-141P6.1, AC006335.11, CCDC150P1, RP13-383K5.4, DCAF13P1, SPATA31E3P, AP000351.3, HOXB4, CTC-303L1.1, MTND5P19,
RP11-340M11.1, HTR2A, AC004453.8, AC005682.6, RP11-260N14.1, PIGCP1, BMPR1AP1, ARL14EPL, PTMAP2, AC010900.2, VDAC1P5, RP13-39P12.2, RP11-425L10.1, RPL35P2, RP11-403P17.5, MTND3P10, RP11-532L16.1, GS1-124K5.10, CTD-3030D20.1, RP3-455H14.1, FRG1KP, RPL31P52, TMEM217, CFAP45, RP11-137N23.1,
TMSB4XP4, RP11-93M12.1, OR14K1, SPAG6, SEPHS1P7, SLC24A3, RP11-618P13.1, GOLGA1, RP4-633I8.3, FTH1P11, FAM47DP, AC073150.6, MRPL53P1, HSP90AB1, HS6ST2, OR14A16, RP11-467L19.11, RP11-686D22.10, FP325317.1, RPS4XP22, RP11-308D16.1, RP11-524C21.1, RAC1P4, RP11-9J18.1, MTND4P35,
ZDHHC4P1, CCDC17, HEMGN, CTXND1, RP11-114H7.1, ZNF547, CREM, RP3-407E4.3, EIF4E2, SPINK13, RNF32, SPRED2, ZIK1P1, RPL21P10, SALL3, TBC1D22B, MARK2P8, AC005086.1, RP11-190A12.7, CLEC6A, OTOR, CDC40, AKAP4, KDM4D, GRPR,
RP1-3E10.2, DRD2, INHCAP, PSMB3P2, AC010150.1, HSPA8P3, C1orf174, NRDE2, MS4A15, RPL5P6, RPL32P26, SIGLEC7, LRRC27, AQP7P1, CTA-246H3.11, RSL24D1P8, RP11-366M4.11, LMO2, ZNF81, DDX18P5, SEC63, RP13-512J5.1, SUDS3P1, RP11-1094M14.7, AC093162.5,
RP11-347C18.1, GCNT2P1, RP3-510O8.3, ARMCX5, RPL7P59, RP4-738P11.4, HNRNPA1P46, AC096664.1, LHX4, RP11-501C14.7, PPIL4, C9orf153, RP11-162O14.1, RP11-162O14.2, AC006987.4, SAMD15, PLAAT5, POLR1C, RSU1P2, SEPTIN7P8, PARP4P1, CTC-448F2.6, BNIP3P42, USP50, PRRT1,
RP11-93H10.1, ARHGAP32, HAUS6P1, CATSPER3, ZKSCAN2, TSPYL3, CTD-2552B11.3, SIRAL1, CYP17A1, FAM124B, BTF3P12, MAPRE1, GEM, MTRF1, RP11-437B10.1, MAGOH2P, RP5-882O7.4, KCNJ18, TGIF1P1, NUBPL, SLC37A3, RP4-734P14.4, OR11I1P, FAM133B, RP11-162A12.3,
DCAF7, NUCLEOLINP2, VPS35P1, SPDYE12, MICD, CD46P1, CDNF, CH17-140K24.5, REXO1L3P, RP11-48L13.1, RP11-344P13.3, RPS12P27, RP11-1110J8.1, TIMM21, PRSS42P, RP11-602M11.4, CEACAMP4, WDR7, UBASH3A, OR13A1, SEC14L1P1, SMNDC1, CTC-344H19.6, ADAM3B, RPL14P5,
IGF2BP2, WIZP1, RP3-355L5.3, HSPD1P5, PIM1, VDAC1P4, GGTA1P, RP11-473P24.2, FUT5, FDPSP1, PDZD9, RP11-281O15.7, SYF2, BPIFB9P, BTN2A1, OR2A3P, RP11-284B18.3, NAPB, RNF6, IKZF5, AC004951.5, GLULP5, CCNJP1, IPO8P1, RPS2P4,
RP11-335E14.1, NEK4, RP11-700P18.2, RP11-32B5.2, GOLGA8O, PRAMEF32P, MTCO1P46, SIGLEC6, PPP2R5E, ADIG, POGK, TRBV7-7, RP11-540B6.2, PSMC1P7, HNRNPA1P5, MAGEB6, REXO1L10P, AC084219.2, FAM217A, AC004076.7, GYG1P1, RP11-615I2.3, RSAD2, RPRD1B, FASTKD5,
S1PR2, RCOR3, SLC5A11, SEC62, SRP72, CLDND1, RPS2P45, ADORA2BP1, GAPDHP52, APOBEC3G, LRRFIP1, CCDC167, NCAM1, RNF185, PRSS37, ASS1P10, ACTG1P17, RP11-777J24.1, HOMER1, ESRRG, UBE2D1, DNTTIP2, FAM110B, CWC22, RPL21P41
